# PORETTI-BOLTSHAUSER SYNDROME

Organism: Rattus norvegicus
Source: Rat Genome Database disease ontology annotations
Evidence codes: ISO sequence orthology

An autosomal recessive disorder characterized by cerebellar dysplasia, cerebellar vermis hypoplasia, cerebellar cysts in most patients, high myopia, variable retinal dystrophy, and eye movement abnormalities. (OMIM)

Genes annotated directly (1):
- Lama1 (laminin subunit alpha 1): ISO from OMIM; ISO from ClinVar PMID:16199547

Identifier: DOID:9008073
Synonyms: ATAXIA - INTELLECTUAL DISABILITY - OCULOMOTOR APRAXIA - CEREBELLAR CYSTS SYNDROME; LAMA1-RELATED CONDITION; LAMA1-RELATED DISORDERS; PTBHS
Parent terms: is a syndrome; is a cerebellar disease; is a Hereditary Eye Diseases
